PMC6081411-41598 2018 29992 MOESM5 ESM.xlsx-down 2-Unnamed 1
Homo sapiens, Enrichr library Rummagene signatures

Study: PMC6081411
Set type: gene sets mined from supplementary tables of open-access papers
Resource: https://rummagene.com/

Labelled down (377):
AARD, ABCA13, ABTB2, ACR, ACSL6, ACTG2, ACTR3B, ALKAL1, ALKAL2, ALX3, ANKLE1, ANKRD35, ANKRD7, ANP32E, ANTXRL, ANXA8, ANXA8L1, AQP6, ARHGEF9, ARL9, ART3, ASB12, ASNS, ASPNAT, ATP6V1B1,
ATP6V1C2, B4GALNT3, BARX2, BCHE, BMPR1B, BPI, BSND, C1QL2, C2CD4D, CA6, CAMKV, CCDC185, CCK, CCKBR, CCNA1, CCNE1, CDKN2A, CHIA, CHMP4C, CHRM3, CHST5, CHST6, CIART, CLDN6, CLEC2L,
CMTM5, COBL, COL11A2, COL19A1, COL22A1, COL27A1, COL28A1, COL2A1, COL9A1, COL9A2, COL9A3, CRABP1, CSPG4, CYB5R2, DDN, DEUP1, DGAT2, DLL3, DLX5, DLX6, DMRT1, DNAH17, DNER, DNMT3L, DRC9,
DSC2, DSG1, DSG2, DUSP9, DYDC1, DYDC2, E2F5, EDAR, ELAVL2, ELF5, ELN, ELOVL3, ELOVL4, EN1, ENPP6, EPHX3, ERAS, ESX1, ESYT3, ETV3L, EXTL1, F11, FADS6, FAM131C, FAM163B,
FAM171A1, FANCE, FBXO17, FETUB, FGF9, FIGLA, FKBP6, FNDC7, FOXC1, FOXD3, FOXI3, FOXM1, FRMD3, FSD1, FZD9, GABBR2, GABRP, GASK1A, GFRA3, GFY, GGT1, GGT2P, GGT3P, GGTLC1, GGTLC2,
GGTLC3, GJA3, GJD4, GLDC, GPR12, GPR156, GPR83, GPRIN2, GRB14, HACD1, HBQ1, HMGA1, HORMAD1, HRK, IGSF23, IL12RB2, IRX1, ITGA10, IZUMO1R, IZUMO2, KANK4, KCNB2, KCNE5, KCNH2, KCNH8,
KCNJ4, KCNK5, KCNQ4, KCNQ5, KIAA1549L, KIAA1755, KIF18B, KIF1A, KIFC1, KLHL34, KLRG2, KRT83, KRT9, KRTAP5-10, KRTAP5-2, KRTAP5-7, L3MBTL4, LCTL, LEFTY2, LEMD1, LGR6, LHX3, LOXL4, LPO, LRRC14B,
LRRC34, LYZL1, LYZL2, LZTS3, MAGEB1, MAGEB2, MAGEB4, MAP2, MAP3K21, MAPK15, MAPK4, MAT1A, MATN4, MBOAT1, MEIG1, MELTF, MFGE8, MFSD6L, MIA, MLC1, MMP20, MOG, MORN3, MPZ, MSANTD3-TMEFF1,
MSI1, MSLN, MTBP, MYH14, MYO3A, MYOZ1, NCAN, NMU, NOL4, NPM3, NPPC, NR1I2, NR2E1, NR5A1, NRTN, NUF2, OCA2, OLAH, OLIG2, OSR1, OTX1, OXGR1, PAH, PAPSS1, PAX6,
PCARE, PDIA2, PEG3, PGPEP1L, PKP1, PLEKHB1, PLEKHG6, PM20D2, PNMA3, POLR2F, POM121L2, POU4F1, POU5F1, POU5F1B, PPM1E, PPP1R14C, PRDM13, PRELID3A, PRELP, PRKX, PRKY, PRSS1, PRSS12, PRSS2, PRSS3,
PRSS33, PRSS3P2, PSAT1, PSMA8, PTPN20, QPCT, RAD21, RASD2, RASGEF1C, RASGRP1, RASSF10, RCOR2, RGMA, RGR, RGS9, RLBP1, RND2, RNF150, RNF182, RNF225, ROPN1, ROPN1B, RPRM, RPRML, RRM2,
RSPO4, RUMY1, RUMY2, RUMY3, RUMY4, RXFP4, RYR1, S100A1, SCG3, SCUBE3, SEC14L4, SEPTIN3, SERPINB7, SFRP1, SFT2D2, SHC4, SIM1, SIX3, SLC22A16, SLC25A47, SLC60A1, SLC6A15, SLC6A19, SLCO1A2, SLCO1B1,
SLCO1B3, SLCO1B7, SLCO4C1, SLITRK1, SLITRK2, SMTNL2, SNAP91, SNX22, SOX30, SOX6, SOX8, SPACDR, SPHKAP, SPIB, SRSF12, STAC, TAF4B, TAFA3, TBR1, TBX19, TCF7L1, TCP11, TDRD5, TEX55, TFCP2L1,
TLX1, TMCC2, TMEFF1, TMEM158, TMEM213, TMEM52, TMPRSS5, TNFRSF11B, TNRC6A, TRIM2, TRIM43, TRIM43B, TRIM49, TRIM49B, TRIM49C, TRIM49D1, TRIM49D2, TRIM51, TRIM51G, TRIM64, TRIM64B, TRIM64C, TRIM77, TRPM6, TRPV3,
TSPAN12, TSPAN33, TSPOAP1, TTLL2, TTLL4, TTYH1, TUB, TUBB2B, TUNAR, UCHL1, UGT8, USH1C, VANGL2, VGLL1, VN1R17P, VN1R5, VRTN, VSTM5, VXN, WFIKKN2, WIF1, XK, ZFP42, ZIC1, ZNF280B,
ZNF385C, ZNF488
